Organism: Bos taurus
Source: Gene Ontology annotations
Aspect: molecular function
Evidence codes: IBA biological aspect of ancestor; IEA electronic annotation

Genes annotated directly (1):
- ALDH4A1 (aldehyde dehydrogenase 4 family member A1): enables, IEA; IBA

GO term: L-glutamate gamma-semialdehyde dehydrogenase (NAD+) activity
L-glutamate 5-semialdehyde + NAD+ + H2O = L-glutamate + NADH + 2 H+.
Identifier: GO:0003842
Parent terms: is a aldehyde dehydrogenase (NAD+) activity
